Organism: Homo sapiens
Source: TISSUES (Jensen lab), knowledge channel; confidence from 1 to 5
Aspect: BrendaTissueOBO

Genes annotated directly: confidence 4, UniProtKB-RC (782):
AATF, ABCA10, ABCC5, ABCF3, ACADSB, ACO2, ACP1, ACTA1, ACTA2, ACTN2, ACTR2, ADAMTS4, ADCY5, ADGRE5, ADHFE1, ADSL, AEBP1, AGER, AK1, AKAP13, AKT1S1, ALB, ALDH2, ALPK2, AMOTL1,
AMPD3, ANAPC15, ANGPTL3, ANK1, ANKRD1, ANKRD2, ANKRD23, ANKRD9, ANO5, ANP32A, ANTXR2, ANXA3, AOAH, AP4B1, APCS, APOA1, APOA2, APOBEC2, APOBEC3G, APOC2, AQP7, ARG1, ARHGAP29, ARID4B, ARID5B,
ARPC4, ARPC4-TTLL3, ARRDC2, ART1, ART3, ASB10, ASB12, ASB5, ATF2, ATP1B4, ATP2A1, ATP2B1, ATP2B2, ATP2B4, ATP5MJ, ATP5MK, ATP6V1G1, ATP8A1, ATRAID, B7Z8C9_HUMAN, BAD, BANK1, BAZ2B, BCL6, BCL7C,
BEST1, BIN1, BKGD, BLVRA, BMP2K, BPIFA1, BPIFB1, BPNT1, BROX, BTN3A1, BZW1, BZW2, C16orf89, C18orf32, C4BPB, C9orf78, CA3, CACNA1C, CACNA1S, CACNB1, CACNG1, CACYBP, CALML6, CAMK2B, CAMK2D,
CARD9, CASQ1, CASQ2, CAV3, CCDC28B, CCDC85B, CCN4, CCN5, CCND3, CCR3, CD247, CD28, CD36, CD63, CD74, CD99L2, CDH15, CDK5RAP3, CECR2, CELF1, CELF2, CENPL, CERT1, CFHR1, CFL2,
CGRRF1, CHMP2A, CHMP3, CHMP6, CHRNA10, CISD2, CLCN2, CLCN3, CLCN4, CLCN5, CLCN6, CLCN7, CLDN10, CLPP, CLPX, CLTCL1, CMBL, CMSS1, CMYA5, CNBP, CNST, COLQ, COPS2, COQ10A, COQ3,
COQ8A, COX18, COX4I1, COX6B1, COX7A1, COX7C, CPB2, CPT1B, CR2, CRHR2, CRLF3, CRNN, CRTAC1, CRYAB, CSF2RA, CSRP3, CST3, CTC1, CTNNBL1, CTSF, CTSS, CUTC, CXCL13, CXCL16, CYBRD1,
CYP26B1, CYSTM1, DAG1, DBNDD2, DCAF5, DCAF8, DCLRE1C, DDOST, DDX49, DENND1A, DES, DFFA, DGKZ, DHRS4, DHRS7, DIP2B, DLC1, DMGDH, DNAJB11, DNMBP, DNTTIP1, DOCK11, DOCK5, DOK4, DOK5,
DPP7, DTNB, DUSP13B, DYNLT1, DYSF, ECH1, ECM1, EED, EFEMP1, EFEMP2, EHHADH, EI24, EIF1AD, EIF3B, EIF3C, EIF3J, EIF3K, EIF3M, EIF4A2, EIF6, ELAC1, ENO3, ENTPD1, ERAP2, ESRRG,
ETFB, ETFRF1, EXOC4, EYA4, FAAP20, FABP3, FAM50A, FBP2, FBXO32, FBXO44, FCGR3A, FCHO2, FCRLB, FEM1A, FEM1C, FGG, FGGY, FHL1, FHL2, FHL3, FILIP1, FILIP1L, FKBP11, FKBP1B, FKBP3,
FKBP7, FLII, FLNB, FLNC, FMO2, FNIP1, FNTA, FSTL1, FUNDC2, FYCO1, GALNT5, GAMT, GAS2, GCN1, GCSH, GEMIN2, GGCT, GJA1, GNAO1, GPBP1, GPR132, GRB10, GSTA4, GSTM4, GSTO2,
GSTZ1, GYG1, H0YN99_HUMAN, H2AZ1, HACD1, HADH, HADHB, HAUS1, HAX1, HBB, HDHD2, HEXIM1, HEXIM2, HHATL, HINFP, HK2, HMGCL, HNRNPL, HOMER1, HOXC6, HOXC9, HRC, HSPB1, HSPB6, HTATIP2,
HTN1, HTN3, HYAL2, ICA1, IDH3B, IDI2, IFIT1, IFRD2, IGFN1, IKZF5, IL6ST, ILRUN, ING3, INMT, INO80C, INO80Cp, IRS1, ITGA7, ITGB1, ITGB1BP2, ITGB2, ITGB3, ITGB6, JSRP1, KALRN,
KCNA3, KCNA4, KCNA7, KCNIP2, KCNJ12, KCNMA1, KCNMB1, KCNN2, KCNN4, KCTD20, KDELR3, KHSRP, KLHL41, KYNU, LAG3, LCMT1, LCOR, LDB3, LEPROT, LLPH, LMAN2, LMOD2, LMOD3, LRFN3, LRRFIP2,
LSMEM1, MAFF, MAGED2, MALL, MAMSTR, MAP2K6, MAP2K7, MAP3K4, MAP4K3, MAP7D3, MAPK12, MAPK6, MAPKBP1, MARCO, MB, MBTD1, MCCC1, MCFD2, MECP2, MEDAG, MEF2A, MEF2B, MEF2C, MEF2D, MEI1,
MEMO1, MESD, MFAP5, MID1IP1, MIER1, MIF4GD, MIPOL1, MLF1, MLLT3, MMADHC, MMP1, MMP13, MMP3, MON1A, MPC1, MPHOSPH6, MRPL20, MRPL28, MRPL37, MRPL46, MRPL49, MRPS7, MRRF, MS4A6A, MSS51,
MSTN, MTFMT, MTMR6, MUSTN1, MYBPC1, MYBPC2, MYBPH, MYF5, MYF6, MYH1, MYH13, MYH2, MYH3, MYH4, MYH7, MYH8, MYL1, MYL12A, MYL2, MYL3, MYL4, MYL6B, MYLK2, MYO10, MYO18B,
MYOD1, MYOG, MYOM1, MYOM3, MYOT, MYOZ2, MYPN, NACA, NACA2, NAE1, NARF, NBL1, NBN, NCAM1, NCK1, NCOA1, NDUFA5, NDUFA6, NDUFA9, NEBL, NECAB3, NEU3, NEURL2, NFATC3, NFIA,
NFU1, NFYC, NGDN, NIFK, NMD3, NMNAT1, NNT, NOS1, NPEPPS, NR1D1, NR2C2AP, NR4A1, NR4A3, NRAP, NRP1, NSA2, NSMCE2, NSMCE3, NUDT6, OLR1, ORM2, P2RX1, P2RX6, P4HA3, P4HB,
PALMD, PALS1, PANK1, PANK3, PAPLN, PARP8, PARVB, PATL1, PCBD2, PCBP2, PCGF5, PCMTD1, PCNA, PCOLCE2, PDE11A, PDE3A, PDE4DIP, PDE5A, PDE7A, PDHX, PDLIM3, PDZD11, PEX6, PFKFB3, PGA4,
PGM1, PHF10, PHKG1, PHTF2, PIK3AP1, PIK3R1, PKD1L1-AS1, PKIA, PKN1, PLA2G4C, PLD1, PLEKHA7, PLGLB1, PLGLB2, PLXNA1, PLXNA2, PLXNA3, PMM1, PNOC, POLR1F, POLR2C, POLR3GL, POPDC3, POU5F2, POU6F1,
PPA2, PPARGC1A, PPDPFL, PPM1G, PPP1CA, PPP1CB, PPP1CC, PPP1R14A, PPP1R1C, PPP1R3A, PPP1R8, PPP2CA, PRADC1, PRDM8, PRECSIT, PREX2, PRG4, PRKAA2, PRKAG3, PRKN, PRPF40A, PRRC1, PRSS36, PSMA6, PSMB5,
PSMC5, PSME4, PSMG2, PTGS2, PTP4A3, PTPN21, PTPRC, PTPRU, PUM3, PWP1, RAB1B, RAB34, RABGGTB, RAD52, RASIP1, RCAN3, RDH11, REXO2, RGS1, RGS12, RHBDF2, RILP, RIPK2, RMC1, RNF114,
RNF13, RNF144B, RNF166, RORC, RPL36AL, RPL3L, RPL4, RPP38, RPS20, RPS6KA3, RPS6KA4, RRAD, RTN4, RYR1, RYR2, RYR3, S100A4, S100A8, SCAMP5, SCHIP1, SCN1B, SCN4A, SCN7A, SDE2, SDHC,
SDHD, SDIM1, SEC11A, SEH1L, SELENBP1, SELENOW, SERPINA1, SF3B3, SFPQ, SGCA, SGCB, SGCD, SGCZ, SGF29, SH3GLB1, SH3GLB2, SHC1, SHISA4, SHOX, SIKE1, SLAMF7, SLC12A9, SLC14A1, SLC16A12, SLC19A2,
SLC24A3, SLC25A26, SLC25A3, SLC2A3, SLC2A4RG, SLC31A1, SLC36A4, SLC41A1, SLC4A4, SLC4A7, SLC66A3, SLC7A2, SLFN11, SLIRP, SLN, SMIM20, SMN1, SMN2, SMPDL3A, SMPX, SMTN, SMYD1, SNAP25, SNRPA1, SNTB1,
SOCS3, SON, SORBS1, SPECC1L, SPG21, SPPL2A, SPRR3, SPTB, SPTBN1, SRL, SRPK3, SS18L1, SSB, SSPN, SSU72, STAC3, STAT5A, STOML2, STX4, SUCLG1, SYNE1, SYNE3, SYNM, SYNPO, SYNPO2,
SYPL2, TACC1, TACC2, TAFAZZIN, TATDN1, TBC1D10A, TBX1, TCAP, TCEAL4, TCF12, TCTN1, TCTN2, TENT2, TENT5A, THBS4, THRSP, TIMD4, TIMM17A, TIMM44, TJP2, TLN2, TM6SF1, TM9SF3, TMED10, TMEM101,
TMEM150A, TMEM156, TMEM187, TMEM230, TMEM52, TMOD4, TMX3, TNKS2, TNMD, TNNC1, TNNC2, TNNI1, TNNI2, TNNI3, TNNT1, TNNT2, TNNT3, TP53BP1, TP63, TPD52L1, TPI1, TPM3, TPM4, TRAPPC3, TRDN,
TREM1, TRIM55, TRIM62, TRIM63, TRIM7, TTN, TUBA8, TUT7, TVP23B, TXLNA, TXLNB, UBA6, UBE2D1, UBE4B, UBFD1, UBXN11, UCP2, UCP3, UGP2, UNC13D, UROD, USB1, USE1, USO1, USP45,
UTP11, VAMP1, VCAN, VDAC1, VGLL2, VIT, VLDLR, VNN2, VOPP1, VPS37A, VTA1, WDR81, XIRP1, XIRP2, XPO4, YAF2, YIPF1, YIPF7, YWHAG, ZC3H7A, ZCCHC2, ZFP28, ZFYVE19, ZNF106, ZNF114,
ZNF185, ZNF225, ZNF385B, ZNF471, ZNF581, ZNF770, ZNF773

Term: vertebrate muscular system
Identifier: BTO:0001369
Parent terms: is a muscular system
Child terms with annotated genes: cardiac muscle (22); skeletal muscle (540); smooth muscle (51); tendon (182)
